in situ carcinoma
Caenorhabditis elegans, Alliance of Genome Resources disease annotations

A carcinoma that is an early development defined by the absence of invasion of surrounding tissues.

Identifier: DOID:8719
Synonyms: Intraepithelial Carcinoma; Intraepithelial Neoplasm; Intraepithelial Neoplasms; Preinvasive Carcinoma
Parent terms: is a pre-malignant neoplasm; is a carcinoma
Child terms with annotated genes: oral cavity carcinoma in situ (1); prostate carcinoma in situ (55); breast carcinoma in situ (33); uterus carcinoma in situ (26)
Evidence codes: IEA electronic annotation

Associated genes (15):
- cyb-2.2 (Cyclin N-terminal domain-containing protein): marker via orthology, IEA based on CCNB1 (Hsa)
- rnt-1 (Runt-related transcription factor rnt-1): implicated via orthology, IEA based on RUNX3 (Hsa)
- csp-1 (Caspase A subunit p16): marker via orthology, IEA based on CASP1 (Hsa)
- akt-2 (Serine/threonine-protein kinase akt-2): marker via orthology, IEA based on AKT1 (Hsa)
- ensh-1 (Fibrinogen C-terminal domain-containing protein): marker via orthology, IEA based on Angpt1 (Rno)
- daf-18 (Phosphatidylinositol 3,4,5-trisphosphate 3-phosphatase and dual-specificity protein phosphatase daf-18): marker via orthology, IEA based on PTEN (Hsa)
- cyb-1 (G2/mitotic-specific cyclin-B1): marker via orthology, IEA based on CCNB1 (Hsa)
- sfrp-1 (NTR domain-containing protein;Secreted frizzled-related protein 1;Secreted frizzled-related protein 5-like): marker via orthology, IEA based on SFRP1 (Hsa)
- csp-2 (Putative inactive caspase subunit p14): marker via orthology, IEA based on CASP1 (Hsa)
- par-5 (14-3-3 domain-containing protein;14-3-3-like protein 1): marker via orthology, IEA based on SFN (Hsa)
- ver-1 (Protein ver-1): marker via orthology, IEA based on PDGFRA (Hsa)
- ftt-2 (14-3-3 domain-containing protein;14-3-3-like protein 2): marker via orthology, IEA based on SFN (Hsa)
- akt-1 (Serine/threonine-protein kinase akt-1): marker via orthology, IEA based on AKT1 (Hsa)
- cyb-2.1 (G2/mitotic-specific cyclin-B): marker via orthology, IEA based on CCNB1 (Hsa)
- hmp-2 (Armadillo/beta-catenin-like repeat protein;Beta-catenin-like protein hmp-2): marker via orthology, IEA based on CTNNB1 (Hsa)

Further genes annotated to more specific terms (94):
- nhr-136 (Nuclear hormone receptor family member nhr-136;Nuclear receptor domain-containing protein)
- sek-6 (mitogen-activated protein kinase kinase)
- hda-6 (Histone deacetylase 6;UBP-type domain-containing protein;histone deacetylase)
- zmp-5 (Peptidase metallopeptidase domain-containing protein)
- let-23 (Receptor tyrosine-protein kinase let-23;receptor protein-tyrosine kinase)
- atm-1 (Serine/threonine-protein kinase ATM)
- hif-1 (Hypoxia-inducible factor 1;PAS domain-containing protein)
- adm-2 (Disintegrin and metalloproteinase domain-containing protein adm-2)
- src-1 (Tyrosine protein-kinase src-1)
- C24A3.4 (Alpha-methylacyl-CoA racemase)
- kin-32 (Inactive tyrosine-protein kinase kin-32)
- lin-17 (Frizzled-4)
- Y45G12C.3 (GST N-terminal domain-containing protein)
- trt-1 (Telomerase reverse transcriptase)
- dlg-1 (Disks large homolog 1)
- gst-1 (Glutathione S-transferase P)
- exc-15 (NADP-dependent oxidoreductase domain-containing protein)
- mkk-4 (MAP kinase kinase mkk-4)
- gst-25 (Glutathione S-transferase)
- cki-1 (Cyclin-dependent kinase inhibitor 1)
- nhr-208 (Nuclear Hormone Receptor family)
- nex-3 (Annexin)
- bir-1 (Chromosomal passenger complex protein bir-1)
- try-1 (Peptidase S1 domain-containing protein)
- gst-10 (Glutathione S-transferase P 10;glutathione transferase)
- ttm-1 (Zinc transporter ttm-1)
- nhr-152 (Nuclear Hormone Receptor family)
- nhr-141 (Nuclear Hormone Receptor family)
- cye-1 (G1/S-specific cyclin-E)
- mek-1 (Dual specificity mitogen-activated protein kinase kinase mek-1)
- cki-2 (Cyclin-dependent kinase inhibitor domain-containing protein)
- nhr-154 (Nuclear hormone receptor family member nhr-154)
- F56A4.4 (GST N-terminal domain-containing protein)
- bir-2 (Baculoviral IAP repeat-containing protein bir-2)
- F59F5.3 (Protein kinase domain-containing protein)
- dct-1 (NIP3 homolog)
- sek-1 (Dual specificity mitogen-activated protein kinase kinase sek-1)
- R02F2.1 (Cyclin-like domain-containing protein)
- nhr-60 (Nuclear hormone receptor family member nhr-60)
- pak-1 (Serine/threonine-protein kinase pak-1)
- cri-2 (Putative metalloproteinase inhibitor tag-225)
- nhr-149 (NR LBD domain-containing protein;Nuclear Hormone Receptor family)
- K03B8.6 (uncharacterized protein)
- lin-12 (lin-12/Notch intracellular domain)
- ZK892.4 (CaiB/baiF CoA-transferase family protein ZK892.4)
- him-10 (Kinetochore protein Nuf2 homolog)
- C01G5.5 (NADP-dependent oxidoreductase domain-containing protein)
- nhr-173 (Nuclear receptor)
- let-607 (CREB-H transcription factor homolog let-607)
- gst-41 (glutathione transferase)
- ced-3 (Cell death protein 3 subunit p17)
- exo-3 (DNA-(apurinic or apyrimidinic site) endonuclease;exodeoxyribonuclease III)
- nhr-36 (Nuclear hormone receptor E75)
- pop-1 (Protein pop-1)
- nhr-206 (Nuclear receptor)
- cyd-1 (G1/S-specific cyclin-D)
- ced-9 (Apoptosis regulator ced-9)
- src-2 (Tyrosine protein-kinase src-2)
- ZC443.1 (NADP-dependent oxidoreductase domain-containing protein)
- timp-1 (NTR domain-containing protein)
- C56G3.2 (NADP-dependent oxidoreductase domain-containing protein)
- cyp-29A4 (Cytochrome P450)
- brc-1 (Breast cancer type 1 susceptibility protein homolog;RING-type E3 ubiquitin transferase BRCA1)
- nhr-209 (Nuclear hormone receptor family member nhr-209)
- ver-4 (Tyrosine-protein kinase receptor ver-4)
- nhr-168 (Nuclear Hormone Receptor family)
- nhr-147 (Nuclear Hormone Receptor family)
- sma-4 (Dwarfin sma-4;MH2 domain-containing protein)
- cdk-4 (Cyclin-dependent kinase 4 homolog)
- hda-1 (Histone deacetylase 1)
- ver-3 (Tyrosine-protein kinase receptor ver-3)
- air-2 (Aurora/IPL1-related protein kinase 2)
- hda-3 (Histone deacetylase)
- nhr-129 (Nuclear Hormone Receptor family)
- hmp-1 (Alpha-catenin-like protein hmp-1;Vinculin)
- C07D8.6 (NADP-dependent oxidoreductase domain-containing protein)
- sta-1 (Signal transducer and activator of transcription 1)
- F53F1.2 (NADP-dependent oxidoreductase domain-containing protein)
- nhr-221 (Nuclear Hormone Receptor family)
- rsp-3 (putative splicing factor, arginine/serine-rich 3)
- msh-2 (DNA mismatch repair proteins mutS family domain-containing protein)
- nhr-116 (Nuclear receptor)
- nhr-93 (Nuclear Hormone Receptor family)
- nhr-148 (Nuclear Hormone Receptor family)
- mlh-1 (DNA mismatch repair protein S5 domain-containing protein)
- egl-17 (uncharacterized protein)
- phb-1 (Mitochondrial prohibitin complex protein 1)
- pkc-2 (Protein kinase C;Protein kinase C-like 2)
- nhr-207 (Nuclear receptor)
- skpt-1 (F-box domain-containing protein)
- cfz-2 (Frizzled-2)
- lrp-2 (EGF-like domain-containing protein)
- top-2 (DNA topoisomerase 2 top-2)
- gst-23 (Glutathione S-transferase)
